# L-isoleucine biosynthetic process

Organism: Candidozyma auris
Source: Gene Ontology annotations
Aspect: biological process
Evidence codes: IEA electronic annotation

The chemical reactions and pathways resulting in the formation of L-isoleucine.

Genes annotated directly: acts upstream of or within, IEA (5):
- B9J08_002629
- B9J08_000013
- CJI97_003721
- CJI97_003178
- B9J08_002453

Identifier: GO:1901705
Synonyms: L-isoleucine anabolism; L-isoleucine biosynthesis; L-isoleucine formation; L-isoleucine synthesis
Parent terms: is a aspartate family amino acid biosynthetic process; is a branched-chain amino acid biosynthetic process
